Organism: Homo sapiens
Source: ChEA3 tissue library, fibroblast
Content: genes co-expressed with the factor in samples of this tissue

Co-expressed genes (300):
LRRC37A7P OR6K1P SEPTIN10P1 HMGB1P46 SNRPEP7 AC108059.2 AC091304.1 CTD-2031P19.4 RPL41P5 GNL2P1 AC000041.8 COX20P2 LIPA HMGN2P23 BOLA1 RP11-377K22.2 RP11-23J9.6 RPS15AP38 AC090286.2 RP11-283C24.2 ECEL1P2 PPP1R3D NBPF9 RP5-1009N12.1 RP11-536P16.2
DDX59 BTBD7 HERC2P7 AC007365.4 EFCAB14P1 NSRP1 VEPH1 RP11-419L20.2 USP34 THAP7 KPNA4 TRIP11 SYCE1 MRNIP APIP DNLZ AC068657.2 NSRP1P1 CYP2B7P AC012493.1 TMPRSS7 CH17-184J24.1 IRF5 AC013399.3 MPHOSPH8
AP001052.1 RP11-334A14.2 RP11-321C24.4 GAPDHP66 MCCC1 CHD9 PMCHL2 GUSBP3 RP11-515E23.1 RP3-476K8.4 IFI27L2 SNF8 CEP295NL COX7B2 RP5-961K14.2 ERCC5 RFX1 PTPN2 RAD21 ANKRD12 SRR ZCCHC4 GINS2 ZNF182 RP11-624L12.1
RP3-468K18.5 EP400 CCDC171 RPL12P2 RP3-370M22.8 RP11-124L9.1 CELA2A DDX20 TMEM210 GOLGA4 CLEC1A AC073072.1 SMC3 TMCO2 TPRXL RP11-244E17.1 CLEC4M TTLL2 RP11-492D6.3 SETP3 RP11-326C3.16 KRT18P24 RPSAP26 PPIL4 SULT1C4
CTD-2666L21.3 LRRC10 RP13-198D9.4 FRG1BP SHH PRDM16 RP11-99A14.1 RP11-34P1.2 ZNF160 ERN2 RPL12P11 PBDC1 NRBF2P4 RP11-288E14.2 ROCK1 SEC62 HEATR6 KIF19 RSPH10B2 LRMDA C10orf143 CABP4 SLC14A2 RSPH10B HMGN2P4
SAR1A GFI1B NEXN INGX SAXO5 STYX KMT2E DRC12 LDHC ROCK2 SPINK9 CCDC159 LRTM1 DST PPP1R12A PCDHB11 DMBX1 CEP290 SLC30A2 FRG1KP MRPS22 ATRX MKRN3 TCEA1P2 LZIC
ATP6AP1L SH3BP4 SEC13 ZNF385C NFKBIB SDCCAG8 PRPF40A BAZ2B CH17-60O17.11 IGHVII-44-2D FLG2 CCDC186 REEP3 POC1B-GALNT4 COL20A1 PDP2 RRAGC AKR1D1 MIER1 CFAP221 SLC60A2 MOG RP11-134E15.2 LUC7L3 THOC2
PALS1 RP11-383G10.3 CLEC2B BCO2 AC005786.3 MED19 ODCP SEC22B THOC7 EIF5B PHACTR2 SWSAP1 BAZ1A BOLA2P2 CYP46A1 GOLGB1 RP11-570L14.1 CLEC7A CD84 NIT2 COQ7 EIF2A BRD10 ZBTB41 GABRG3
CD22 FAM204A PPM1K RP11-174N3.4 C6orf62 NEMF RP11-307A17.2 SUPT20H SRRM1 SLC30A4 NR1I3 CRACR2A TOPORS FAM9C CD96 SLFN12L GTF2F2 HOGA1 EVI5 ANKRD36 DCUN1D1 MROH7-TTC4 RPH3A PRR19 LSMEM2
EIF2S2P4 MAST1 SLC22A9 LRRFIP1 GGNBP2 CCDC59 EFCAB10 AL354828.2 TMCC3 NEK1 RP11-248J23.5 AGBL1 AC073657.1 RAD50 GPR22 ZC3H12D RP11-47I22.4 HRG NIM1K RP11-551L14.4 AC007347.1 CCDC34 TMEM236 FAM177A1 ZNG1A
MORC3 CNTD1 RP11-730A19.5 TBL1XR1 KAT7 CSNK1A1 ZCCHC7 AC243587.1 HMGN2P5 EAPP NPM1P40 ING2 GPHRA TMEM79 MT-ND6 TAX1BP1 YAF2 RCSD1 FNIP1 ZC3H13 CD72 RRP15 RP11-432F4.2 STPG1 CGAS
TMF1 NUBPL TLK1 STRC GPAA1P2 RP11-54D18.4 AKAP7 TOR1AIP2 NEIL1 TM2D3 RP1L1 SEPTIN7 CARD14 BICC1 BCL2L14 BAG4 PLIN5 STKLD1 SPATA33 ARHGAP18 ATP5F1EP2 ARID5B KCTD1 MTND6P4 SGK3

Transcription factor: EEA1 (early endosome antigen 1)
